Organism: Homo sapiens
Source: Harmonizome dataset GeneRIF Biological Term Annotations
Set type: biological term
Association: gene-biological term associations from literature-supported statements describing functions of genes
Measurement: association by literature curation

Genes (43):
- BOLA3 (bolA family member 3)
- MOCS3 (molybdenum cofactor synthesis 3)
- CHCHD1 (coiled-coil-helix-coiled-coil-helix domain containing 1)
- BOLA1 (bolA family member 1)
- EDC3 (enhancer of mRNA decapping 3)
- CWC22 (CWC22 spliceosome associated protein)
- GSTZ1 (glutathione S-transferase zeta 1)
- PRDM9 (PR/SET domain 9)
- INS (insulin)
- IGF1 (insulin like growth factor 1)
- NASP (nuclear autoantigenic sperm protein)
- THAP7 (THAP domain containing 7)
- TERT (telomerase reverse transcriptase)
- RRP36 (ribosomal RNA processing 36)
- PPP1R2 (protein phosphatase 1 regulatory inhibitor subunit 2)
- SARS1 (seryl-tRNA synthetase 1)
- TH (tyrosine hydroxylase)
- SELENOK (selenoprotein K)
- FDPS (farnesyl diphosphate synthase)
- TMEM70 (transmembrane protein 70)
- PPM1G (protein phosphatase, Mg2+/Mn2+ dependent 1G)
- UBE2I (ubiquitin conjugating enzyme E2 I)
- MOV10 (Mov10 RNA helicase)
- HSP90AA1 (heat shock protein 90 alpha family class A member 1)
- ABCE1 (ATP binding cassette subfamily E member 1)
- VPS51 (VPS51 subunit of GARP complex)
- MPC1 (mitochondrial pyruvate carrier 1)
- MSH3 (mutS homolog 3)
- PIN1 (peptidylprolyl cis/trans isomerase, NIMA-interacting 1)
- VKORC1 (vitamin K epoxide reductase complex subunit 1)
- KRTCAP2 (keratinocyte associated protein 2)
- RPL13A (ribosomal protein L13a)
- KMT5A (lysine methyltransferase 5A)
- GLRX3 (glutaredoxin 3)
- MCMBP (minichromosome maintenance complex binding protein)
- XPO6 (exportin 6)
- CDC14A (cell division cycle 14A)
- SERPINA1 (serpin family A member 1)
- LMAN1L (lectin, mannose binding 1 like)
- EIF6 (eukaryotic translation initiation factor 6)
- EIF3A (eukaryotic translation initiation factor 3 subunit A)
- MSH2 (mutS homolog 2)
- CCDC124 (coiled-coil domain containing 124)

Set: eukaryotes
